Organism: Mus musculus
Source: miEAA, NPInter mature

microRNAs (1):
mmu-miR-340-3p

microRNA set: Cdk5r1
